Organism: Homo sapiens
Source: Harmonizome dataset GWASdb SNP-Phenotype Associations
Set type: phenotype
Association: gene-phenotype associations by manual GWAS curation
Measurement: genetic association by data aggregation from genome-wide association and other genetic association studies

Genes (132):
UGT1A10 DPP4 LINC01549 NTM ANKRD44 ABCG8 HS6ST3 DACH1 MYPN CA10 PTPRT TANC1 L3MBTL4 MYO10 GNA14 FRMD4A DCC TNC STX12 BAZ2B GRID1 GUSBP11 HMCN1 LOC729296 SH2D4B
CNTN4 SGCZ APP LRRC69 ZC3H12D NOTCH4 CUBN KIAA0825 ARNT2 SLC39A11 DDX21 PDIA5 SEMA6A KANK1 TFCP2L1 CELF2 RHBDL3 NTRK2 UST ST6GAL2 PSD3 ATP10B GLIS3 KIRREL3 TAB2
CPA6 BIN2 FHAD1 NALF1 DNAAF9 SCML4 ITPR1 ACER2 CCDC38 SESTD1 LPIN2 MAPRE3 FXR1 HERC6 CIITA GFOD1 OTOA DPYSL5 CNTN6 C2orf66 PGAP1 CFAP144 REV3L PCBP3 PHACTR3
PVT1 TTL GCOM1 GPM6A RYR2 UNC93B1 LMAN1 PLCL1 RMND5B SSBP3 SEMA5A JAZF1 IRF2 TUFT1 ASIC2 DLEU7 MAK16 CNTFR MAB21L4 CTNND2 CORO2A CALCRL ITGA5 CLMP ERC1
NDUFC2-KCTD14 LPP CBLB MPP4 DRC3 ARHGAP12 ATG10 ULK4 WWTR1 GLI2 KDSR EFNA5 MORC1 EPHB2 ZNF841 CES1P2 SLCO1B7 TMEM163 HDAC9 CTSF SYT9 IL4R EIF4E3 ANKS1A ACE
B3GAT1-DT TSHR RNF150 E2F3 LRRC4C TGFBR1 DSCAML1

Gene list: abnormality of the gallbladder
An abnormality of the gallbladder. (Human Phenotype Ontology, HP_0005264)
Link: http://jjwanglab.org/gwasdb/gwasdb2/gwasdb2/go_trait/HP:0005264
